Organism: Mus musculus
Source: UniBind robust binding sites (part 4 of 5)
Method: ChIP-seq peaks with a well-placed motif match, within 1000 bases of a transcription start site; from most of the collection's experiments

Genes with a site, most supported first, continued:
Washc3, Chpt1, Gas2l3, Actr6, Gm47591, Gm47084, Gm20757, Cdk17, Gm17745, Fgd6, Vezt, Gm49628, Gm24433, Gm48428, Btg1, Lum, Poc1b, Galnt4, Gm48768, Kitl, Rlig1, Mgat4c, Alx1, Gm17028, Slc6a15,
Tmtc2, Lin7a, Gm29685, Gm36283, Syt1, Zdhhc17, ENSMUSG00000112706, Atxn7l3b, ENSMUSG00000097185, Thap2, Zfc3h1, Ptprr, Kcnmb4os1, Kcnmb4, Kcnmb4os2, Cnot2, Gm31593, Lrrc10, Cpsf6, Nup107, Dyrk2, Tmbim4, Gm10741, Gm48435, Tbk1,
D930020B18Rik, Gm35865, Lrig3, Gm9111, Atp23, B4galnt1, Arhgef25, Mars1, Coxfa4l2, Lrp1, Gm16229, Prim1, Atp5f1b, Snord59a, ENSMUSG00000111947, Spryd4, Nabp2, Rnf41, Mir8105, Myl6, Myl6b, Rps26, Suox, Bloc1s1, ENSMUSG00000107400,
Gm31793, Eif4enif1, Drg1, Pik3ip1, Gm12592, Pla2g3, ENSMUSG00000084170, Lif, Gm11032, Gm11961, Cabp7, Ewsr1, Rhbdd3, Gm11963, Aebp1, Pold2, Ppia, H2az2, ENSMUSG00000086839, Purb, Myo1g, Ccm2, Nacad, ENSMUSG00000065686, Tbrg4,
Tns3, Gm11992, Sun3, Zpbp, Fignl1, Gm25058, C1d, Etaa1, ENSMUSG00000086468, 8430419K02Rik, Gm37818, 4933406G16Rik, Ehbp1, Fam161a, ENSMUSG00000085665, Xpo1, ENSMUSG00000055010, Ccdc85a, Ppp4r3b, ENSMUSG00000086725, Mtif2, Rtn4, Acyp2, ENSMUSG00000083990, Gpr75,
Stc2, ENSMUSG00000085772, Cpeb4, Rhbdf1, Ubtd2, Ranbp17, Kcnip1, Lncucc1, Pank3, Ccng1, Gm12144, Slu7, C1qtnf2, ENSMUSG00000045877, Il12b, Clint1, Lsm11, Thg1l, Sox30, Nipal4, Mir7239, Cyfip2, Trim41, Trim7, Ifi47,
ENSMUSG00000082116, Or2y1, Mrnip, Gm26542, Hnrnph1, Zfp879, Zfp2, Zfp354b, Gm12201, Rmnd5b, Sec24a, Sar1b, Ube2b, Gm12204, Cdkl3, Mir3061, Tcf7, Vdac1, Rad50, Slc22a5, Lyrm7, Tnip1, Gm2a, Slc36a1, G3bp1,
ENSMUSG00000086020, Galnt10, 2010001A14Rik, Irgm2, Gm5038, Sh3bp5l, Or2t47, Zfp39, ENSMUSG00000086063, Trim17, H2ac25, H2bc26, ENSMUSG00000106175, Trim11, 2310058D17Rik, Iba57, Or2aa1, Mprip, Pld6, Cops3, Pemt, ENSMUSG00000098502, ENSMUSG00000098349, Natd1, Map2k3,
Map2k3os, Ulk2, Zswim7, Ttc19, Ncor1, Pigl, Tvp23b, ENSMUSG00000086677, ENSMUSG00000085532, Zkscan6, Shisa6, Adprm, Sco1, Myh3, Mir6406, Pik3r5, Myh10, ENSMUSG00000088910, Ctc1, Snord118, Gm12306, ENSMUSG00000088787, Aloxe3, Kcnab3, Gm22442,
Tmem88, Kdm6b, Sat2, Tnfsf13, Plscr3, Gps2, Gabarap, Phf23, Arrb2, Psmb6, Pfn1, Camta2, Rpain, Nup88, Dhx33, Wscd1, Gm22927, Slc13a5, ENSMUSG00000086951, Fbxo39, Ggt6, Spns2, Haspin, Ctns, Shpk,
Rap1gap2, Pafah1b1, Tsr1, Sgsm2, Srr, Smg6, Hic1, Rtn4rl1, Slc43a2, Pitpna, Myo1c, Vps53, Dbil5, Gemin4, Timm22, Git1, Gm12732, Cryba1, ENSMUSG00000081924, Fam222b, Supt6, Sdf2, Unc119, Sarm1, Nlk,
Ccnq, Wsb1, Nf1, Gm25867, ENSMUSG00000086474, Crlf3, Adap2, Psmd11, Cdk5r1, Tmem98, Asic2, 5530401A14Rik, Tmem132e, Lig3, Gm11423, Rad51d, Slfn9, Slfn8, Rasl10b, Mmp28, Ccl4, Ddx52, Lhx1, Mrm1, Dhrs11,
4930502E09Rik, Appbp2, Appbp2os, ENSMUSG00000087779, Bcas3os2, ENSMUSG00000088091, Cltc, Dhx40, Trim37, Gm11491, Rad51c, Tex14, ENSMUSG00000099291, ENSMUSG00000104856, Supt4a, Tspoap1, Vezf1, ENSMUSG00000018378, Trim25, Dgke, Nog, Gm11494, Cox11, Stxbp4, Ankrd40cl,
Luc7l3, Lrrc59, Mrpl27, Eme1, Xylt2, Gm11542, ENSMUSG00000089404, Dlx3, Fam117a, Gm11521, Phb1, Zfp652os, Phospho1, B4galnt2, Snf8, Gm11535, Hoxb6, ENSMUSG00000075589, Snx11, Sp2, Osbpl7, Gm11574, ENSMUSG00000047988, Epop, Cisd3,
Pcgf2, Psmb3, Pip4k2b, Mir8102, Snora21, Rpl23, Lasp1, B230217C12Rik, Arl5c, Cacnb1, Gm11629, Rpl19, Stac2, Pgap3, Ikzf3, Zpbp2, Msl1, Top2a, Gm11940, Krtap2-22, Krtap4-2, Krtap4-25, Krtap4-22, Krtap4-8, Krtap4-26,
Krtap17-1, Hap1, Klhl10, Nt5c3b, Mir7116, Odad4, Cnp, Gm44544, Hspb9, Cavin1, Atp6v0a1, Psmc3ip, Retreg3, Tubg1, Aarsd1, Ifi35, ENSMUSG00000065251, ENSMUSG00000065944, Arl4d, Dhx8, 4930417O22Rik, Nags, ENSMUSG00000087339, Lsm12, Hdac5,
Mir8101, Hrob, Bloodlinc, Rundc3a, Fam187a, Kif18b, Dcakd, Hexim2, Plekhm1, Wnt9b, Itgb3, Tanc2, Taco1, ENSMUSG00000085255, Strada, Ftsj3, Psmc5, Smarcd2, Gm11706, Kpna2, Gm11716, Psmd12, Helz, ENSMUSG00000059706, Gm11656,
Gm11670, Gm11696, ENSMUSG00000086733, ENSMUSG00000087393, Abca5, Kcnj16, ENSMUSG00000020624, 4732490B19Rik, ENSMUSG00000078251, Sstr2, Sdk2, 4932435O22Rik, Gprc5c, Nherf1, Slc25a19, Llgl2, Recql5, Sap30bp, Galk1, Fbf1, Acox1, Ten1, Srp68, Prpsap1, Sphk1,
Cygb, Prcd, Jmjd6, Mettl23, ENSMUSG00000086902, ENSMUSG00000093083, ENSMUSG00000083705, ENSMUSG00000054418, 6030468B19Rik, Cep295nl, Engase, Nptx1, Rptor, Rptoros, Gm11766, ENSMUSG00000043993, Faap100, Oxld1, Ccdc137, Hgs, Arl16, Mrpl12, Alyref, Anapc11, Notum,
Gps1, Rfng, Dus1l, Cybc1, Foxk2, Fn3krp, Metrnl, ENSMUSG00000118499, Dtnbos, Dnmt3a, Wdcp, Ubxn2a, Hs1bp3, Ttc32, Vsnl1, ENSMUSG00000113275, Platr19, Ddx1, Trib2, ENSMUSG00000097580, Gm48558, Ntsr2, E2f6, Slc66a3, Atp6v1c2,
Gm22748, ENSMUSG00000113093, Gm49330, Gm48525, Cpsf3, ENSMUSG00000062352, Adam17, Gm49586, Gm47385, ENSMUSG00000113669, Gm47713, ENSMUSG00000113616, Rnaseh1, Eipr1, Gm48904, Dld, Cbll1, Gm29541, Dus4l, Cog5, Ccdc71l, ENSMUSG00000112171, Nampt, F730043M19Rik, Polr1f,
Ube2frt, Bzw2, Ankmy2, ENSMUSG00000113933, Lsmem1, Gm17056, Stxbp6, Gm48518, Gm43517, G2e3, Heatr5a, Dtd2, Arhgap5, Sptssa, Eapp, ENSMUSG00000096349, ENSMUSG00000096214, Ralgapa1, ENSMUSG00000046747, ENSMUSG00000092949, Mbip, Nkx2-1, Nkx2-9, Clec14a, Gm2649,
Sec23a, Fbxo33, Mis18bp1, Rps29, ENSMUSG00000099021, ENSMUSG00000105788, ENSMUSG00000106279, Mgat2, Rpl36al, 9330151L19Rik, Gm49383, Pole2, Gm47545, Klhdc2, Atl1, Gm3086, Sav1, Nin, Tmx1, Actr10, Psma3, Timm9, 2700049A03Rik, 4930404H11Rik, Pcnx4,
Ppm1a, Gm26709, D830013O20Rik, Gm33929, Gm8075, ENSMUSG00000118552, Sgpp1, Plekhg3, Mir5135, AI463170, ENSMUSG00000112150, Pals1, Atp6v1d, Eif2s1, Gm47765, ENSMUSG00000112701, Erh, Slc39a9, Gm26796, Susd6, Gm47941, Gm3693, Pcnx1, Gm48242, ENSMUSG00000102029,
Rbm25, Acot2, Acot1, Dnal1, ENSMUSG00000113776, Mideas, Fam161b, Coq6, Rnf113a2, Abcd4, Syndig1l, Ltbp2, D030025P21Rik, Dlst, Mlh3, Acyp1, Zc2hc1c, Ift43, Angel1, ENSMUSG00000088403, Irf2bpl, Gm15745, Ism2, Sel1l, Gm18500,
Gm48015, Ptpn21, 4930474N09Rik, Foxn3, Gm26839, Gm10433, Gm48296, Ppp4r3a, D130020L05Rik, Tc2n, Fbln5, Rin3, Mir1936, Cox8c, Ifi27, Serpina3n, Dicer1, Syne3, Gm47648, Glrx5, ENSMUSG00000088789, ENSMUSG00000113722, Bdkrb1, Gm19554, Gm17032,
Gm2800, Bcl11b, Yy1, Gm34220, Wars1, Wdr25, Mir667, Gm34785, Dync1h1, Gm35558, Hsp90aa1, Wdr20, Tecpr2, Cinp, Gm48405, Traf3, Gm40578, Gm15996, Klc1, Zfyve21, Xrcc3, 5033406O09Rik, Aspg, Cdca4, Gm47474,
ENSMUSG00000113830, Tex22, Tmem121, Gm37838, Zfp386, Esyt2, Ncapg2, D430020J02Rik, Sp4, D230030E09Rik, Gm47514, Gtpbp4, Larp4b, Zmynd11, Gm47405, Edaradd, Lyst, Gm47882, Gm32526, AW209491, Inhba, Mplkip, Sugct, Trgj4, Stard3nl,
Gm42683, Elmo1, Zscan12, Zscan26, ENSMUSG00000082396, Or2b6, H3c11, H2bc22, H2ac22, ENSMUSG00000106281, H4c18, ENSMUSG00000106440, Mir1983, H2bc11, H2ac11, ENSMUSG00000105433, Abt1, ENSMUSG00000113440, H2ac10, H3c8, H2bc8, H2ac8, H2bc7, H2ac7, ENSMUSG00000105924,
H2bc6, ENSMUSG00000080741, H2bc3, H2ac5-ps, ENSMUSG00000106595, H2ac4, H3c2, ENSMUSG00000106203, H4c2, H3c1, D130043K22Rik, Gpld1, A330102I10Rik, Cdkal1, E2f3, Mboat1, ENSMUSG00000081905, Irf4, Gm11373, Foxf2, 1700018A04Rik, ENSMUSG00000086144, Gmds, ENSMUSG00000113965, Serpinb1a,
1110046J04Rik, Nqo2, Bphl, Gm47065, ENSMUSG00000113883, Psmg4, 4930529N20Rik, Ppp1r3g, ENSMUSG00000114708, Nrn1, ENSMUSG00000100760, Gm47732, ENSMUSG00000114828, Riok1, Cage1, Txndc5, ENSMUSG00000114638, Gm9979, Gm47061, Tfap2a, Gm47067, Gm48192, Gm48344, Gm48570, ENSMUSG00000100071,
Gm15813, Tbc1d7, Ranbp9, Mcur1, Rnf182, Gmpr, Cap2, ENSMUSG00000114752, Fam8a1, Nhlrc1, Gm48581, Fam120a, Ogn, Cenpp, Nol8, Iars1, Spin1, Drd1, Gm16578, Thoc3, 4833439L19Rik, Higd2a, Nop16, Gprin1, Sncb,
4930526F13Rik, Uimc1, Grk6, Dbn1, Caml, Ddx46, Pcbd2, Gm47071, Pitx1, Macroh2a1, Neurog1, Cxcl14, Slc25a48, Fbxl21, Smad5, ENSMUSG00000098328, ENSMUSG00000098614, ENSMUSG00000098732, Gm48176, Klhl3, Idnk, Gm48295, Gkap1, Ntrk2, Tut7,
ENSMUSG00000114354, Gm48488, Gm48500, ENSMUSG00000114452, ENSMUSG00000080666, Dapk1, ENSMUSG00000076246, Zfp935, Gm49359, Zfp934, Ercc6l2, Cntnap3, Gm24130, ENSMUSG00000110393, Zfp759, Zfp455, Zfp595, ENSMUSG00000113299, Ice1, Gm48000, Ndufs6, Mrpl36, Nkd2, Trip13, Brd9,
Exoc3, Gm8227, Erap1, Gm19095, Ell2, ENSMUSG00000114125, Nr2f1os, 9330111N05Rik, Gm4211, Lysmd3, Cetn3, ENSMUSG00000097793, Gm48155, Mir9-2, ENSMUSG00000102969, Gm17750, Rasa1, Edil3, Tmem167, Xrcc4, A830009L08Rik, Ssbp2, Ankrd34b, ENSMUSG00000090907, Serinc5,
Mtx3, Homer1, Gm15907, Lhfpl2, Scamp1, Otp, ENSMUSG00000118436, Hexb, Btf3, Gm9828, Serf1, ENSMUSG00000097022, Kdg4, Cenph, Ccnb1, Gm29502, Gm41043, Erbin, Ppwd1, Cenpk, Rgs7bp, Gm48208, Kif2a, 3830408C21Rik, Gm31452,
Smim15, Elovl7, Mir1904, ENSMUSG00000114307, Gm38397, Mier3, Gm15326, Mtrex, Dhx29, Mcidas, Mir449c, Cspg4b, Arl15, A430090L17Rik, Ndufs4, Fst, Gm47040, Mocs2, Isl1, Mrps30, ENSMUSG00000097411, Fgf10, ENSMUSG00000086709, Paip1, 1700074H08Rik,
Zbtb35, Tcstv6a, Gm3264, Gm3248, Gm3667, Gm10406, Acox2, Cfap20dc, 4930455B14Rik, Atxn7, Psmd6, Gm47743, Gm31517, Rarb, Gm48162, Gm48321, Rpl15, Nkiras1, Ube2e1, Saysd1, Ecd, Fam149b, Dnajc9, ENSMUSG00000099966, Sec24c,
Zswim8, Ndst2, Camk2g, Gm30108, Vcl, Dusp29, Gm5670, 4930519K11Rik, 4930572O13Rik, ENSMUSG00000114232, Ppif, ENSMUSG00000114922, Zcchc24, Dennd6a, Arf4, ENSMUSG00000090861, Pde12, ENSMUSG00000096052, Mir7672, Arhgef3, Gm49616, Tasor, Ccdc66, Lrtm1, Gm48005,
Selenok, Tkt, Prkcd, Nisch, Sh3bp5, Hacl1, Btd, Gm49387, Gm49309, Ncoa4, Gm23946, Chat, ENSMUSG00000097794, Slc18a3, Gm7734, Mapk8, Anxa8, Gm49024, Cdhr1, Gpr15lg, ENSMUSG00000089901, Gm17187, Gm49364, Txndc16, Gpr137c,
Styx, ENSMUSG00000115209, Gm15222, Cnih1, Gm48933, Gmfb, Cgrrf1, ENSMUSG00000061510, Gm18811, Gch1, Gm49120, LOC118568148, Ap5m1, Exoc5, Naa30, Rnase4, Ang, ENSMUSG00000114985, Rnase1, Ear-ps4, Mettl17, Sall2, Trdd1, Oxa1l, Lrp10,
ENSMUSG00000115767, Prmt5, Psmb11, Cdh24, ENSMUSG00000040840, Acin1, 1700123O20Rik, Slc7a8, Homez, Cmtm5, ENSMUSG00000093452, Dcaf11, ENSMUSG00000053588, Rnf31, Irf9, Tm9sf1, Gm49747, Cbln3, Khnyn, Sdr39u1, ENSMUSG00000114908, Atp12a, Gjb2, ENSMUSG00000089840, Ift88,
Xpo4, Ska3, Mrpl57, Nup58, Gm47810, Ebpl, ENSMUSG00000102151, Rnaseh2b, Ints6, Xkr6, Nuggc, Gulo, ENSMUSG00000098365, Gm6878, Nefm, Chmp7, Rhobtb2, Egr3, 9930012K11Rik, Sorbs3, Hr, Fhip2b, Xpo7, Fndc3a, ENSMUSG00000115085,
Rcbtb2, Rb1, Med4, Lcp1, Zc3h13, Cog3, 4930431P22Rik, Ccdc122, Lacc1, Enox1, Gm49001, Vwa8, Zfp957, Rgcc, Sugt1, Klf5, ENSMUSG00000115366, Gm41231, Mir5130, Kctd12, Gm34643, Acod1, Fbxl3, Gm37910, 4930432J09Rik,
Obi1, 9330188P03Rik, ENSMUSG00000092664, Slitrk5, Mir6391, Abcc4, Gm27198, ENSMUSG00000077661, Cldn10, Dnajc3, Hs6st3, Mbnl2, ENSMUSG00000097903, Dock9, Clybl, Gm5089, Zic5, ENSMUSG00000115490, C7, Card6, Rpl37, Rictor, Wdr70, Cplane1, Slc1a3,
Nadk2, Dnajc21, Rxfp3, ENSMUSG00000115441, Mtmr12, Cdh6, Cdh10, ENSMUSG00000084873, Cdh12, Gm48918, Retreg1, Mir7212, Gm49265, Gm6330, Ank, Mir7117, Otulin, Otulinl, Trio, Gm19883, Gm49296, Ankrd33b, Gm49300, Gm49216, Cct5,
Atpsckmt, Sdc2, Tspyl5, Mtdh, ENSMUSG00000089072, Rpl30, ENSMUSG00000115685, Gm22208, Gm49195, Stk3, Rgs22, Spag1, Gm49263, Grhl2, Gm16136, Rrm2b, ENSMUSG00000115249, Klf10, 2310043O21Rik, Oxr1, Gm49438, Gm49439, Eif3e, Rad21, Aard,
Tnfrsf11b, Gm26684, Gm49036, Dscc1, ENSMUSG00000101568, Sntb1, Gm16006, Derl1, Tbc1d31, 9130401M01Rik, Atad2, Fam91a1, Tmem65, Rnf139, Gm49356, ENSMUSG00000115062, ENSMUSG00000115752, Adcy8, Ndrg1, St3gal1, Zfat, Gm49422, Gm16308, Peg13, Ago2,
Mir151, Gm10362, Adgrb1, ENSMUSG00000093340, ENSMUSG00000101132, Gm37042, ENSMUSG00000099034, Rhpn1, Eef1d, Tigd5, Ccdc166, Puf60, Mir6953, Smpd5, Mroh1, Bop1, Scrt1, Catsperq, Fbxl6, Slc52a2, Zftraf1, Kifc2, Ppp1r16a, Zfp251, Zfp7,
Gm49527, Rpl8, 1110038F14Rik, Mb, ENSMUSG00000095245, Gm6506, Tst, Mpst, Sstr3, Gm36738, Elfn2, Sh3bp1, Gm49510, Lgals1, ENSMUSG00000116287, Eif3l, Pick1, Gm49486, Pla2g6, Kdelr3, Tomm22, Josd1, Sun2, Gm16576, Apobec3,
ENSMUSG00000116125, Tab1, Mir6957, Tnrc6b, Gm49512, Adsl, Ep300, ENSMUSG00000080527, ENSMUSG00000103520, Rangap1, Zc3h7b, Polr3h, Pmm1, Serhl, Poldip3, Rnu12, Gm49463, Arfgap3, Ttll1, Bik, Ttll12, Pnpla3, Mir6392, ENSMUSG00000116409, Ppara,
Gtse1, ENSMUSG00000089680, Mir6393, Pim3, Mlc1, Panx2, Trabd, 1810021B22Rik, Selenoo, Tubgcp6, Sbf1, Ncaph2, Lmf2, Syt10, Mir7648, Kif21a, Zcrb1, Pphln1, Prickle1, ENSMUSG00000116190, Tmem117, Nell2, Gm24668, Gm17546, Arid2,
Scaf11, ENSMUSG00000087397, Slc48a1, Or10ad1, Gm44579, Ccnt1, ENSMUSG00000091050, Adcy6, Gm34152, Ddn, Prkag1, Kmt2d, Gm49442, Tuba1b, Tuba1c, Prph, Mcrs1, 1700120C14Rik, Faim2, Aqp2, Aqp5, Aqp6, ENSMUSG00000090500, Larp4, ENSMUSG00000100084,
Gm49474, Slc11a2, Tfcp2, Dazap2, ENSMUSG00000097093, Cela1, I730030J21Rik, Mir6962, Nr4a1, Gm49434, Eif4b, Spryd3, Espl1, Gm49479, Sp1, Pcbp2, Tarbp2, Calcoco1, Hoxc11, Mir196a-2, ENSMUSG00000102297, Cmarr, D930007P13Rik, Copz1, Zfp597,
Trap1, Srl, Vasn, Cdip1, Nudt16l1, Gm16861, Anks3, Dnaaf8, Rogdi, Alg1, Eef2kmt, Tekt5, Nubp1, Prm1, Litaf, ENSMUSG00000115911, Ntan1, ENSMUSG00000099314, Bmerb1, Ifitm7, Clxn, Ube2v2, Dnm1l, Top3b, Mir130b,
Ccdc116, Ydjc, P2rx6, Lrrc74b, Klhl22, Ess2, Slc25a1, Dgcr6, Arvcf, Gnb1l, Septin5, Gm49601, B3gnt5, Cyp2ab1, Abcf3, Gm15760, Mir1224, Eif4g1, Gm46544, ENSMUSG00000116922, Magef1, Vps8, Ehhadh, Tmem41a, Senp2,
Igf2bp2, Tra2b, ENSMUSG00000116847, Dgkg, Dnajb11, Tbccd1, Fetub, Rfc4, ENSMUSG00000116733, Bcl6, Gm37419, Lpp, Uts2b, Mb21d2, Plaat1, ENSMUSG00000118569, Gm26569, ENSMUSG00000084444, ENSMUSG00000101888, ENSMUSG00000087605, Acap2, Gm49736, Gm536, Pigx, Cep19,
Dynlt2b, Tfrc, Gm9556, Muc20, Sec22a, Wdr5b, Fam162a, Mix23, Polq, Stxbp5l, Ndufb4, Lrrc58, Cox17, ENSMUSG00000095464, Poglut1, Arhgap31, Naa50, Atp6v1a, Usf3, Spice1, Btla, Cd200, Abhd10, Gm15640, Cd47,
Bbx, 1700116B05Rik, Alcam, Nfkbiz, Rpl24, Gm28037, Pcnp, Trmt10c, Tomm70a, Filip1l, Dcbld2, ENSMUSG00000086827, Ftdc1, Epha6, Arl13b, Pros1, Epha3, Cadm2, Gm45029, Mir125b-2, ENSMUSG00000102854, ENSMUSG00000102267, Chodl, Gm49226, Cyyr1,
Ltn1, Map3k7cl, Grik1, Tiam1, Sod1, Scaf4, Gm49708, Gm49709, Hunk, ENSMUSG00000046119, ENSMUSG00000116582, Urb1, Gm49727, Cryzl1, Atp5po, ENSMUSG00000087190, Mrps6, Slc5a3, Gm49711, ENSMUSG00000051297, Runx1, ENSMUSG00000098983, 1810053B23Rik, Setd4, Cbr1,
Dop1b, Chaf1b, Sim2, Ripply3, Dyrk1a, ENSMUSG00000116822, Kcnj6, Kcnj15, Psmg1, Lca5l, B3galt5, Mx2, ENSMUSG00000023795, Arid1b, Tmem181a, Dynlt1b, Dynlt1f, ENSMUSG00000023809, Fndc1, 1700010I14Rik, 4930452A19Rik, Gm16168, Map3k4, 4732491K20Rik, Gm49959,
Mrpl18, Tcp1, Acat2, Sod2, Gm34567, Smoc2, Prdm9, Rgmb, Ppp2r1a, Gm49761, Zfp160, Zfp820, Zfp943, Gm7072, ENSMUSG00000098164, Zfp213, Hcfc1r1, Thoc6, Pkmyt1, Kremen2, 9530082P21Rik, Flywch1, Gm16275, Srrm2, Pdpk1,
Atp6v0c, ENSMUSG00000085185, Ntn3, Abca3, Abca17, Mlst8, Zfp598, Noxo1, Gfer, Ndufb10, Msrb1, Hagh, Fahd1, Ube2i, Prss34, Gm20683, Pigq, Capn15, 1700022N22Rik, Rab11fip3, Decr2, Arhgdig, Gm16580, ENSMUSG00000118107, Ergic1,
Dusp1, Gm20468, Kifc5b, Zbtb9, Gm50253, Gm49793, Grm4, Smim29, ENSMUSG00000116884, Gm49741, ENSMUSG00000087387, Gm49804, Pacsin1, Bltp3a, Tcp11, Gm50238, Zfp523, ENSMUSG00000117171, Gm49874, Fance, Fkbp5, Mapk14, Brpf3, Stk38, BC004004,
ENSMUSG00000117575, Tbc1d22b, Tmem217, Tmem217b, Gm28052, Rnf8, ENSMUSG00000098374, ENSMUSG00000117376, Ccdc167, ENSMUSG00000117434, Mdga1, ENSMUSG00000086534, Zfand3, Gm50245, Tff3, Gm50218, Rsph1, ENSMUSG00000118157, Gm50102, Wdr4, Gm50103, U2af1, Hsf2bp, Rrp1b, Pdxk-ps,
ENSMUSG00000084600, Cyp4f40, Zfp871, ENSMUSG00000091968, Gm50051, Zfp763, Marchf2, Rab11b, ENSMUSG00000090952, Angptl4, Kank3, Ndufa7, Rps28, Rps18, Vps52, H2-K2, Ring1, Hsd17b8, Gm50335, Tap1, Psmb9, H2-Aa, Ppt2, Gm20460, 1110038B12Rik,
Gm25744, Vwa7, Msh5, Bag6, Atp6v1g2, Nfkbil1, Vars2, Mdc1, ENSMUSG00000087443, H2-T23, Rpp21, Ppp1r11, Ptchd4, ENSMUSG00000117011, Slc25a27, Cyp39a1, Enpp4, ENSMUSG00000089849, Runx2, ENSMUSG00000073394, ENSMUSG00000096425, Spats1, Aars2, Polh, Xpo5,
Polr1c, Yipf3, Dlk2, Abcc10, Zfp318, Dnph1, Cul9, Mrpl2, Klc4, Rrp36, Gm20517, Bysl, Med20, Trem3, Daam2, ENSMUSG00000117009, Plcl2, Tbc1d5, ENSMUSG00000103753, Rab5a, Sgo1, ENSMUSG00000117006, Zfp959, Shd, Mpnd,
Ubxn6, Tnfaip8l1, Fem1a, Mir6977, Rpl36, Lonp1, Mllt1, Pja2, Man2a1, Gm17133, Gm49871, Ankrd12, Ddx11, Gm4705, Gm49940, 2410021H03Rik, ENSMUSG00000073374, Myl12b, Lpin2, Emilin2, Smchd1, Wdr43, ENSMUSG00000117637, Togaram2, Lclat1,
E330032C10Rik, Galnt14, Srd5a2, Gm50020, Vit, Strn, Heatr5b, Gpatch11, Qpct, Gm33055, Atl2, Hnrnpll, Dhx57, Morn2, ENSMUSG00000117375, Tmem178, Thumpd2, Pkdcc, ENSMUSG00000117393, Zfp36l2, Plekhh2, 4930500A05Rik, Lrpprc, Ppm1b, 1110020A21Rik,
Prepl, Camkmt, Six3os1, ENSMUSG00000098323, ENSMUSG00000099332, ENSMUSG00000098920, ENSMUSG00000071036, Socs5, ENSMUSG00000117486, Msh2, Msh6, ENSMUSG00000071033, ENSMUSG00000105477, Gm19145, Gm20939, Cul2, ENSMUSG00000084719, Zfp438, ENSMUSG00000063087, ENSMUSG00000117548, Kif5b, ENSMUSG00000117519, Gm18763, Ccny, Greb1l,
Abhd3, 4930563E18Rik, Rbbp8, Gm50069, Cables1, Mir1901, ENSMUSG00000097440, Ankrd29, Lama3, Gm50063, Cabyr, Aqp4, Trappc8, Garem1, Asxl3, Dtna, ENSMUSG00000095437, Mocos, Fhod3, ENSMUSG00000054745, Tpgs2, AW554918, ENSMUSG00000117473, Rit2, Slc25a46,
ENSMUSG00000092124, Wdr33, Lims2, Gpr17, Iws1, Epb41l4a, Gm50265, Fam13b, Matr3, Paip2, Gm50163, Dnajc18, Ube2d2a, Gm41693, Nrg2, Cystm1, Ankhd1, Cd14, Tmco6, Ndufa2, Ik, Wdr55, Pcdha3, Pcdhgb6, Gm29994,
Diaph1, Fchsd1, Pcdh1, ENSMUSG00000089983, Gnpda1, Gm50344, Ndfip1, Gm19100, ENSMUSG00000099111, ENSMUSG00000099157, Yipf5, Gm50403, Lars1, ENSMUSG00000118074, Trim36, ENSMUSG00000103616, Pggt1b, Ccdc112, Lvrn, Sema6a, Tnfaip8, Hsd17b4, Srfbp1, Sncaip, Snx2,
Snx24, Ppic, Zfp608, Gm4221, Gm23555, ENSMUSG00000118153, Gm19500, Slc12a2, Isoc1, Iigp1, Dctn4, Hmgxb3, Csnk1a1, Ablim3, Txnl1, Nars1, ENSMUSG00000114210, ENSMUSG00000118017, Grp, Gm50119, Gm9926, Gm36092, Mppe1, Impa2, Cidea,
B430212C06Rik, Afg3l2, Prelid3a, Seh1l, Gm26910, Cep192, 4930549G23Rik, Rnmt, Mims1, Mex3c, Elac1, Snord58b, BC031181, Gm50313, Ctif, Smad2, Ier3ip1, ENSMUSG00000117732, Katnal2, Ark2c, A330094K24Rik, Epg5, Slc14a2, Adnp2, Hsbp1l1,
Gm37015, Gm41790, Sall3, Gm50292, Mbp, Gm50347, ENSMUSG00000117842, 4930592I03Rik, Gm50413, ENSMUSG00000118060, Tshz1, Cndp2, Timm21, Fbxo15, Gm45871, Ndufv1, Aip, Tmem134, Pold4, Rhod, A930001C03Rik, Rce1, Bbs1, LOC132660285, Rab1b,
ENSMUSG00000117710, Drap1, AI837181, Efemp2, ENSMUSG00000117966, Rela, Map3k11, Pcnx3, Gm50315, Malat1, Neat1, Tigd3, Znhit2, Snx15, Gm50198, ENSMUSG00000052188, Slc22a12, Mir5046, Gm53015, Esrra, Ppp1r14b, Fkbp2, Vegfb, Nudt22, Trpt1,
Otub1, Zfta, Mir6991, Stx5a, Tex54, Tmem223, Taf6l, Hnrnpul2, Ttc9c, Snora57, 1810009A15Rik, Mir5136, Gm49416, Mta2, Incenp, ENSMUSG00000118100, Gm50324, Dagla, Syt7, Ddb1, Tkfc, Pepf, Slc15a3, ENSMUSG00000118027, Prpf19,
Mrpl16, Stx3, Tle4, Gnaq, Foxb2, ENSMUSG00000098298, Gm50277, Pcsk5, Ostf1, Nmrk1, Carnmt1, D030056L22Rik, Gda, Mir1192, Smc5, Gm50443, Mamdc2, Gm50308, Zng1, Gm50378, Gm50113, Pum3, Gm50101, Plpp6, Spata6l,
Gm9895, Ermp1, Ranbp6, Asah2, Minpp1, Gm54639, Rnls, Ankrd22, Stambpl1, Fas, Ifit3b, Htr7, Gm47735, ENSMUSG00000087579, Btaf1, A330032B11Rik, Marchf5, Cpeb3, Gm25268, Hhex, Gm38345, Tbc1d12, Gm16027, Opalin, Tm9sf3,
Arhgap19, Pgam1, Zdhhc16, Exosc1, Ankrd2, Hoga1, Avpi1, Zfyve27, Sfrp5, Golga7b, Cnnm1, Gm47936, Got1, Gm24400, Dnmbp, Erlin1, Pkd2l1, Gm50323, Scd4, Ndufb8, Pax2, Mrpl43, Twnk, Tlx1, Lbx1,
Btrc, ENSMUSG00000114673, Fbxw4, Armh3, 4930505N22Rik, Pprc1, Nfkb2, 4833438C02Rik, Psd, Trim8, ENSMUSG00000118040, Slk, Add3, Mxi1, Dusp5, Gm50394, Gm16298, Shoc2, Bbip1, Gm50191, Acsl5, Gm31912, Plekhs1, Dclre1a, Nhlrc2,
Fhip2a, Trub1, ENSMUSG00000118178, Pnliprp1, Shtn1, Vax1, Pdzd8, Eif3a, Prdx3, Csf2ra, Nmt2, Meig1, Nudt5, Cdc123, Sec61a2, ENSMUSG00000085818, Echdc3, Usp6nl, ENSMUSG00000118578, ENSMUSG00000025783, Atp5f1c, Kin, Pfkfb3, C1ql3, Hacd1,
Stam, Stamos, Cacnb2, ENSMUSG00000075525, Skida1, Bmi1, 4930447M23Rik, Ptf1a, Ptf1aos, ENSMUSG00000056329, 4921504E06Rik, Gm13346, Gm13377, Gpr158, Gm13415, Ehmt1, Zmynd19, Dph7, Nrarp, Cimip2a, Man1b1, Uap1l1, Abca2, C8g, Fbxw5,
Traf2, Kcnt1, Camsap1, Lhx3, Inpp5e, Sec16a, 0610009E02Rik, Dipk1b, Surf4, Stkld1, Fam163b, Sardh, Vav2, ENSMUSG00000083115, Ddx31, Gtf3c4, Ttf1, Mir219a-2, Mir219b, ENSMUSG00000088348, Dync2i2, Ier5l, Cstad, Ntmt1, Tor1a,
Usp20, Ass1, Prdm12, ENSMUSG00000085224, Exosc2, Nup214, ENSMUSG00000050592, Pomt1, ENSMUSG00000086216, Uck1, Dpm2, Eng, Sh2d3c, Niban2, Gm13523, Lmx1b, ENSMUSG00000052951, C230014O12Rik, ENSMUSG00000084908, Gapvd1, Gm24905, ENSMUSG00000085599, Cntrl, Ggta1, Ttll11,
Morn5, Ndufa8, Rabgap1, Zbtb26, Crb2, ENSMUSG00000105046, Dennd1a, Nek6, Ppp6c, Lrp1b, Qtman, Gm13479, Acvr2a, Kif5c, ENSMUSG00000085357, ENSMUSG00000089609, Galnt13, Acvr1c, Acvr1, Upp2, Ccdc148, Slc4a10, Ifih1, ENSMUSG00000087702, Cobll1,
ENSMUSG00000086881, Gm13593, Scn2a, Ttc21b, Scn1a, ENSMUSG00000085386, Spc25, Klhl23, Mettl5, ENSMUSG00000085735, Sp5, Erich2, Erich2os, Gad1, Gad1os, Tlk1, Cybrd1, Metap1d, Dlx1, Dlx1as, Dlx2, Pdk1, Cdca7, Ola1, Gm13703,
Gm13708, Chn1, Atf2, Gm28230, Hoxd4, Rbm45, Plekha3, Ccdc141, Sestd1, Gm14469, Dnajc10, Frzb, Nckap1, Nup35, Zc3h15, Itgav, Gm13684, Fam171b, Selenoh, Zdhhc5, Clp1, Slc43a1, Cnot12, Gm13715, Fnbp4,
Ambra1, Mdk, Mir6999, ENSMUSG00000081730, Pex16, ENSMUSG00000086980, Prdm11, Trp53i11, Gm13889, Iftap, Gm13905, Commd9, ENSMUSG00000085417, ENSMUSG00000085110, Gm13869, Nat10, Fbxo3, 4931422A03Rik, Gm24644, Hipk3, ENSMUSG00000098459, Dnajc24, ENSMUSG00000074981, Kif18a, Bdnf,
Lgr4, Fibin, Emc4, Emc7, ENSMUSG00000085222, 4930528P14Rik, D330050G23Rik, Spred1, Thbs1, Srp14, Pak6, Ankrd63, Ivd, Knl1, Gm14137, Chp1, Exd1, Oip5os1, Nusap1, Oip5, Rtf1, Itpka, Tyro3, Mapkbp1, Ehd4,
Tmem87a, Ganc, Capn3, Cdan1, Ubr1, Epb42, Tubgcp4, Zscan29, Ctdspl2, Mageb3, Spg11, Sord, ENSMUSG00000081219, Spata5l1, Bloc1s6, Bloc1s6os, Myef2, Shc4, Snrnp200, 1810024B03Rik, ENSMUSG00000103957, Mrps5, Zfp661, Slc20a1, Gm56350,
Ckap2l, Stk35, Mir6339, Cpxm1, Oxt, Ubox5, Fastkd5, Atrn, ENSMUSG00000085566, Mir6973b, Hspa12b, Cenpb, Ap5s1, 4921508D12Rik, Shld1, Fermt1, ENSMUSG00000085709, Mkks, Slx4ip, Gm56450, Jag1, Btbd3, Tasp1, Ndufaf5, Esf1,
Dstn, 6430503K07Rik, ENSMUSG00000098763, Pax1dt, Pax1, Foxa2, Thbd, Gm38221, 3300002I08Rik, Apmap, Vsx1, Gins1, Fkbp1a, ENSMUSG00000087433, Snph, Slc52a3, Tcf15, Tbc1d20, Rbck1, Nrsn2, Mcts2, Bcl2l1, Tpx2, Pofut1, Nol4l

Transcription factor: Olig2 (oligodendrocyte transcription factor 2)
